# Apoptotic execution phase

Organism: Homo sapiens
Source: Harmonizome dataset Reactome Pathways 2014
Set type: pathway

Genes (52):
- ACIN1 (apoptotic chromatin condensation inducer 1)
- ADD1 (adducin 1)
- APC (APC regulator of Wnt signaling pathway)
- BCAP31 (B cell receptor associated protein 31)
- BIRC2 (baculoviral IAP repeat containing 2)
- BMX (BMX non-receptor tyrosine kinase)
- CASP3 (caspase 3)
- CASP6 (caspase 6)
- CASP7 (caspase 7)
- CASP8 (caspase 8)
- CDH1 (cadherin 1)
- CLSPN (claspin)
- CTNNB1 (catenin beta 1)
- DBNL (drebrin like)
- DFFA (DNA fragmentation factor subunit alpha)
- DFFB (DNA fragmentation factor subunit beta)
- DNM1L (dynamin 1L)
- DSG1 (desmoglein 1)
- DSG2 (desmoglein 2)
- DSG3 (desmoglein 3)
- DSP (desmoplakin)
- FNTA (farnesyltransferase, CAAX box, subunit alpha)
- GAS2 (growth arrest specific 2)
- GSN (gelsolin)
- H1-0 (H1.0 linker histone)
- H1-1 (H1.1 linker histone, cluster member)
- H1-2 (H1.2 linker histone, cluster member)
- H1-3 (H1.3 linker histone, cluster member)
- H1-4 (H1.4 linker histone, cluster member)
- H1-5 (H1.5 linker histone, cluster member)
- HMGB1 (high mobility group box 1)
- HMGB2 (high mobility group box 2)
- KPNA1 (karyopherin subunit alpha 1)
- KPNB1 (karyopherin subunit beta 1)
- LMNA (lamin A/C)
- LMNB1 (lamin B1)
- MAPT (microtubule associated protein tau)
- OCLN (occludin)
- PAK2 (p21 (RAC1) activated kinase 2)
- PKP1 (plakophilin 1)
- PLEC (plectin)
- PRKCD (protein kinase C delta)
- PRKCQ (protein kinase C theta)
- PTK2 (protein tyrosine kinase 2)
- ROCK1 (Rho associated coiled-coil containing protein kinase 1)
- SATB1 (SATB homeobox 1)
- SPTAN1 (spectrin alpha, non-erythrocytic 1)
- STK24 (serine/threonine kinase 24)
- STK26 (serine/threonine kinase 26)
- TJP1 (tight junction protein 1)
- TJP2 (tight junction protein 2)
- VIM (vimentin)

Link: http://www.reactome.org/PathwayBrowser/#/R-HSA-75153
